Set: PMC7579924-12920 2020 778 MOESM2 ESM.xlsx-AA-Gene 1 TEAD1
Species: Homo sapiens
Database: Enrichr library Rummagene transcription factors
Study: PMC7579924
Set type: gene sets mined from supplementary tables of open-access papers
Resource: https://rummagene.com/

Genes (41):
ABTB2 AFF3 AGR2 APOBEC3B APOBEC3D APOBEC3F APOBEC3G APOBEC3H ATP5MC2 ATP6AP2 BCL11A CA12 CBS CCNE1 CDH3 CSNK1A1 CXADR DCLRE1C DNMT3B DYSF E2F3 EN1 ERGIC3 ESR1 FOXA1
HES1 IL6ST INAVA NAT1 NAT2 POLR1G PPP2CB RABEP1 SLC44A4 SOX11 SRI STC2 SYTL2 TFF1 THBS1 TPM3
